# CYCS

Organism: Homo sapiens
Source: Harmonizome dataset Pathway Commons Protein-Protein Interactions
Set type: interacting protein
Association: protein-protein associations from low-throughput or high-throughput protein-protein interaction data
Measurement: association by data aggregation

cytochrome c, somatic. This gene encodes a small heme protein that functions as a central component of the electron transport chain in mitochondria. The encoded protein associates with the inner membrane of the mitochondrion where it accepts electrons from cytochrome b and transfers them to the cytochrome oxidase complex. This protein is also involved in initiation of apoptosis. Mutations in this gene are associated with autosomal dominant nonsyndromic thrombocytopenia. Numerous processed pseudogenes of this gene are found throughout the human genome.[provided by RefSeq, Jul 2010] (NCBI Entrez Gene Database, 54205)

Genes (699):
AARS1, ABCE1, ACADVL, ACAT1, ACO2, ACP1, ACTC1, ACTN1, ACTN4, ACTR2, ACTR3, ADAMTSL4, AFDN, AGFG1, AGTPBP1, AHCY, AHNAK, AHSG, AIMP2, AKR7A2, ALDH18A1, ALDOA, ALYREF, ANKRD17, ANP32B,
ANXA1, ANXA2, ANXA3, ANXA5, AP2A1, AP2B1, AP2M1, AP2S1, APAF1, APMAP, ARCN1, ARF1, ARF4, ARF5, ARL2, ARPC3, ARPC4, ASNS, ATAD3A, ATF2, ATP1A1, ATP2A2, ATP2A3, ATP5F1A, ATP5F1B,
ATP5F1C, ATP5ME, ATP5PO, ATXN2L, BAD, BASP1, BAX, BCAP31, BCL2, BCL2A1, BCL2L1, BCL2L2-PABPN1, BID, BLVRB, BOLA2, BSG, BUB3, BYSL, CACYBP, CAD, CALM1, CALR, CALU, CANX, CAP1,
CAPN1, CAPNS1, CAPRIN1, CAPZA1, CAPZB, CASP10, CASP3, CASP7, CASP9, CBL, CBX3, CCAR1, CCT2, CCT3, CCT4, CCT5, CCT6A, CCT7, CCT8, CD2AP, CD44, CDK1, CDK2, CFL1, CHCHD3,
CHD4, CHMP2A, CHMP4B, CIRBP, CLIC1, CLTA, CLTC, CNBP, COLGALT1, COPA, CORO1C, COX11, COX14, COX16, COX18, COX20, COX4I1, COX4I2, COX5A, COX5B, COX6A1, COX6B1, COX6C, COX7A2L, COX7B,
COX7C, COX8A, CPSF7, CRKL, CS, CSE1L, CSNK1A1, CSNK2B, CTNNB1, CTNND1, CTTN, CYB5A, CYB5R1, CYB5R3, CYC1, DARS1, DAZAP1, DBN1, DDOST, DDX1, DDX17, DDX21, DDX39B, DDX3X, DDX42,
DDX5, DDX6, DECR1, DES, DHX15, DHX16, DHX30, DIAPH1, DIMT1, DLD, DNAJC7, DNM2, DNMT1, DRG1, EBNA1BP2, EEF1B2, EEF1D, EEF1E1, EEF2, EFTUD2, EIF2S1, EIF3A, EIF3B, EIF3C, EIF3D,
EIF3E, EIF3I, EIF3K, EIF3L, EIF4A1, EIF4A3, EIF4E, EIF4G1, EIF4G2, EIF5A, ELAVL1, EMD, ENO1, EPB41, EPN1, EPRS1, EPS15, EPS15L1, ERLIN1, ERO1A, ERP29, ESYT1, ETF1, FARSB, FASN,
FBL, FDX1, FERMT3, FH, FKBP4, FLNA, FLNB, FLNC, FLOT1, FSCN1, FTSJ1, FUBP1, FUBP3, FUS, G3BP1, GANAB, GAPDH, GCN1, GH1, GLRX3, GLS, GLUD2, GMPS, GNAI3, GNB2,
GOLGA7, GP1BB, GRB2, GRPEL1, GSN, GSTK1, GSTP1, GTF2B, H1-10, H1-4, H1-5, H2BC13, H3-4, HADHA, HADHB, HBA2, HBE1, HBG1, HBG2, HECW2, HIP1, HIP1R, HK1, HK2, HLA-B,
HMGA1, HMGB1, HNRNPA0, HNRNPA1, HNRNPA2B1, HNRNPA3, HNRNPAB, HNRNPC, HNRNPD, HNRNPDL, HNRNPF, HNRNPH1, HNRNPH3, HNRNPK, HNRNPL, HNRNPM, HNRNPR, HNRNPU, HP1BP3, HSD17B10, HSP90AA1, HSP90AB1, HSP90B1, HSPA1B, HSPA5,
HSPA8, HSPA9, HSPB1, HSPD1, HSPE1, HSPH1, IARS1, IGF2BP1, IGF2BP2, IGHG1, IKBKE, ILF2, ILF3, IMMT, INPPL1, IPO5, IQGAP1, IST1, ITGA2, ITGA4, ITGB1, ITGB4, ITSN2, KHSRP, KIDINS220,
KIF2C, KPNA2, KPNB1, KRT1, KRT10, KRT16, KRT18, KRT19, KRT6A, KRT7, KRT8, KRT9, LARP1, LARS1, LDHA, LDHB, LGALS1, LMNA, LMNB1, LONP1, LRPPRC, LRRC59, LSM3, LYPLA2, MACROH2A1,
MAGED1, MAP4, MAPK1, MAPRE1, MARCKS, MARS1, MATR3, MBNL1, MCC, MCL1, MCM2, MCM3, MCM4, MCM5, MCM6, MCM7, MDH2, MEMO1, MRPL19, MRPL43, MRPS23, MSN, MTHFD1, MTREX, MYDGF,
MYH10, MYH9, MYL4, MYL6, MYO18A, NAA15, NACA, NAF1, NAPA, NAT10, NDOR1, NDUFA2, NDUFS1, NDUFS3, NGF, NGFR, NME2P1, NONO, NOP56, NPM1, NQO1, NRF1, NSUN2, NTPCR, NUDC,
NUDT21, NUP155, NUP188, NUP205, NUP210, NUP214, NUP93, OAT, P4HB, PABPC1, PABPC4, PAFAH1B3, PAICS, PARP1, PCBP1, PCBP2, PCM1, PCMT1, PCNA, PDCD10, PDCD6, PDCD6IP, PDHA1, PDIA3, PDIA4,
PES1, PFKL, PFKP, PFN1, PGAM1, PGAM5, PGK1, PHB1, PHB2, PHF5A, PHGDH, PI4KA, PICALM, PIK3R2, PIN1, PINX1, PKM, PLEC, PNP, POR, PPA1, PPIA, PPIB, PPID, PPIF,
PPIH, PPIL1, PPP1CA, PPP1CC, PPP2R1A, PRDX1, PRDX2, PRDX3, PRDX5, PRKAB1, PRKDC, PRMT1, PRMT5, PRPF3, PRPF8, PRRC2C, PSMA1, PSMA3, PSMA5, PSMA6, PSMB1, PSMB2, PSMB6, PSMD11, PSMD12,
PSMD2, PSMD3, PSMD9, PSME3, PTBP1, PTPN1, PTPN11, PTPN23, PUM1, PYCR1, QARS, QKI, RAB10, RAB11A, RAB14, RAB2A, RAB2B, RAB35, RAB5C, RAB7A, RAC1, RAC2, RACK1, RALY, RAN,
RANBP1, RAP1B, RAP2B, RARS1, RAVER1, RBM14, RBM3, RBM4, RBMX, RCC1, RFC4, RHOC, RNF144B, RNF7, RPL10, RPL10A, RPL11, RPL12, RPL13, RPL13A, RPL14, RPL15, RPL17, RPL18, RPL18A,
RPL19, RPL21, RPL22, RPL23, RPL23A, RPL26, RPL27A, RPL28, RPL3, RPL30, RPL31, RPL32, RPL35, RPL36, RPL38, RPL4, RPL5, RPL6, RPL7, RPL7A, RPL8, RPLP0, RPN1, RPS10, RPS11,
RPS13, RPS14, RPS15A, RPS16, RPS18, RPS19, RPS2, RPS20, RPS21, RPS24, RPS25, RPS26, RPS27, RPS28, RPS3, RPS3A, RPS4X, RPS5, RPS6, RPS7, RPS8, RPS9, RPSA, RSL1D1, RTN4,
RUVBL2, S100A10, S100A11, S100A2, SAFB, SAR1B, SARS1, SART3, SCAP, SCO1, SCO2, SCRIB, SDCBP, SDHA, SDHB, SEC24C, SEC31A, SEC61B, SEPTIN7, SERPINH1, SF1, SFN, SFPQ, SFXN1, SHC1,
SHMT2, SLC25A12, SLC25A13, SLC25A5, SLC2A1, SLC3A2, SLIRP, SMARCA4, SMARCA5, SMCHD1, SNCA, SND1, SNRNP200, SNRNP70, SNRPA1, SNRPD1, SNRPD2, SNRPD3, SNRPF, SNU13, SNX3, SORT1, SPNS1, SPTBN1, SQOR,
SRI, SRM, SRP14, SRP9, SRSF1, SRSF6, SRSF9, SSRP1, STAT5B, STIP1, STMN1, STOM, STON2, SUMO2, SURF1, SYK, SYNCRIP, TACO1, TACSTD2, TAGLN2, TARDBP, TARS1, TBC1D15, TCERG1, TCP1,
TFRC, TIA1, TIAL1, TIMM9, TLN1, TMED10, TMPO, TMX1, TNFRSF10D, TNIK, TNPO1, TOMM34, TOP1, TOP2A, TPI1, TPM1, TPM3, TPM4, TPR, TRAF6, TRAP1, TRIM28, TTC9C, TUBB, TUBB4B,
TUBB6, TUFM, TXNDC5, TYMS, U2AF2, UBAP2L, UBC, UBE2M, UBE2NL, UBL5, UBR4, UCK2, UPF1, UQCR10, UQCR11, UQCRB, UQCRC1, UQCRC2, UQCRFS1, UQCRH, UQCRQ, UTP18, VAPA, VARS1, VASP,
VCAM1, VCL, VCP, VDAC1, VDAC2, VDAC3, VHL, VIM, VPS35, VTA1, WDR36, XPO1, XPO5, XRCC5, XRCC6, YARS1, YBX1, YES1, YTHDF2, YWHAB, YWHAE, YWHAG, YWHAZ, ZYX

Link: http://www.ncbi.nlm.nih.gov/gene/54205
